Pathway: Thioguanine Metabolism Pathway
Species: Mus musculus
Database: PathWhiz, Enrichment Map gene sets
Identifier: PW000623
Note: members projected from human orthologs

Genes (1):
Hprt1
